# goblet

Organism: Homo sapiens
Source: Harmonizome dataset GeneRIF Biological Term Annotations
Set type: biological term
Association: gene-biological term associations from literature-supported statements describing functions of genes
Measurement: association by literature curation

Genes (37):
- CDKN2A (cyclin dependent kinase inhibitor 2A)
- SLC11A2 (solute carrier family 11 member 2)
- IL4 (interleukin 4)
- ANO1 (anoctamin 1)
- VAMP8 (vesicle associated membrane protein 8)
- IL13 (interleukin 13)
- EGFR (epidermal growth factor receptor)
- STAT6 (signal transducer and activator of transcription 6)
- MUC2 (mucin 2, oligomeric mucus/gel-forming)
- MUC5B (mucin 5B, oligomeric mucus/gel-forming)
- CD99 (CD99 molecule (Xg blood group))
- EDN3 (endothelin 3)
- CDX2 (caudal type homeobox 2)
- PANX1 (pannexin 1)
- BPIFB1 (BPI fold containing family B member 1)
- KLF4 (KLF transcription factor 4)
- SRC (SRC proto-oncogene, non-receptor tyrosine kinase)
- COL11A2 (collagen type XI alpha 2 chain)
- SYP (synaptophysin)
- SPDEF (SAM pointed domain containing ETS transcription factor)
- TFF2 (trefoil factor 2)
- PRKCA (protein kinase C alpha)
- TMPRSS15 (transmembrane serine protease 15)
- PIK3CG (phosphatidylinositol-4,5-bisphosphate 3-kinase catalytic subunit gamma)
- IL9 (interleukin 9)
- COL11A1 (collagen type XI alpha 1 chain)
- TFF3 (trefoil factor 3)
- BEST2 (bestrophin 2)
- CLCA1 (chloride channel accessory 1)
- ATOH1 (atonal bHLH transcription factor 1)
- ELANE (elastase, neutrophil expressed)
- TFF1 (trefoil factor 1)
- DLL1 (delta like canonical Notch ligand 1)
- KRT19 (keratin 19)
- FOXA3 (forkhead box A3)
- FOXJ1 (forkhead box J1)
- MUC5AC (mucin 5AC, oligomeric mucus/gel-forming)
